Organism: Drosophila melanogaster
Source: FlyBase gene groups

Members (6):
- LManI (Lysosomal alpha-mannosidase I)
- LManII (Lysosomal alpha-mannosidase II)
- LManIII (Lysosomal alpha-mannosidase III)
- LManIV (Lysosomal alpha-mannosidase IV)
- LManV (Lysosomal alpha-mannosidase V)
- LManVI (Lysosomal alpha-mannosidase VI)

Gene group: Lysosomal class ii alpha-mannosidases (LMAN)
Identifier: FBgg0000850
Parent terms: subgroup of Class ii alpha-mannosidases (GH38)
